Organism: Homo sapiens
Source: TFLink, small-scale evidence (part 2 of 2)

Targets, continued:
- KCNH2: chromatin immunoprecipitation assay, inferred by curator [GTRD, HTRI, ORegAnno, PAZAR, ReMap, TRRUST]; PMID 29126285, 26578589, 20019798, 18971253, 27924024, 29087512 and 2 more
- KCNMB1: chromatin immunoprecipitation assay, inferred by curator [HTRI, TRED]; PMID 17202159, 20019798, 22900683
- KDR: chromatin immunoprecipitation assay, inferred by curator [GTRD, ReMap, TRED]; PMID 29126285, 27924024, 17202159
- KIT: chromatin immunoprecipitation assay, inferred by curator [GTRD, TRED]; PMID 27924024, 17202159
- KRT18: chromatin immunoprecipitation assay, inferred by curator [GTRD, ReMap, TRED]; PMID 29126285, 27924024, 17202159
- LCK: chromatin immunoprecipitation assay, inferred by curator [GTRD, HTRI, ORegAnno, PAZAR, ReMap, TRED, TRRUST]; PMID 29126285, 26578589, 20019798, 18971253, 27924024, 7970721 and 3 more
- LCP1: chromatin immunoprecipitation assay, inferred by curator [GTRD, HTRI, ORegAnno, PAZAR, ReMap, TRED]; PMID 29126285, 26578589, 20019798, 18971253, 27924024, 17202159 and 1 more
- LIF (LIF interleukin 6 family cytokine): chromatin immunoprecipitation assay, inferred by curator [GTRD, HTRI, ReMap, TRED]; PMID 29126285, 20019798, 27924024, 17202159, 22900683
- LTB: chromatin immunoprecipitation assay, inferred by curator [GTRD, HTRI, ORegAnno, PAZAR, ReMap, TRED]; PMID 29126285, 26578589, 20019798, 18971253, 27924024, 17202159 and 1 more
- LTC4S: chromatin immunoprecipitation assay, inferred by curator [GTRD, ReMap, TRED]; PMID 29126285, 27924024, 17202159
- LTF (lactotransferrin): chromatin immunoprecipitation assay, inferred by curator [GTRD, HTRI, ORegAnno, PAZAR, TRED]; PMID 26578589, 20019798, 18971253, 27924024, 17202159, 22900683
- LYZ: inferred by curator [TRED]; PMID 17202159
- MAGEA4: inferred by curator [TRED]; PMID 17202159
- MAPK3: chromatin immunoprecipitation assay, inferred by curator [FANTOM4_via_DoRothEA, GTRD, ReMap]; PMID 16050810, 29126285, 27924024, 20211142
- MDM2: chromatin immunoprecipitation assay, inferred by curator [GTRD, HTRI, ORegAnno, PAZAR, ReMap, TRED, TRRUST]; PMID 29126285, 26578589, 20019798, 18971253, 27924024, 17202159 and 3 more
- MET: chromatin immunoprecipitation assay, inferred by curator [GTRD, ReMap, TRED]; PMID 29126285, 27924024, 17202159
- MGAT5: chromatin immunoprecipitation assay, inferred by curator [GTRD, HTRI, ORegAnno, PAZAR, ReMap, TRRD_via_DoRothEA, TRRUST]; PMID 29126285, 11752324, 10438459, 26578589, 20019798, 18971253 and 3 more
- MGAT5B: chromatin immunoprecipitation assay, inferred by curator [GTRD, ORegAnno, PAZAR, ReMap, TRED]; PMID 29126285, 26578589, 18971253, 27924024, 17202159
- MME: chromatin immunoprecipitation assay, inferred by curator [GTRD, TRED]; PMID 27924024, 17202159
- MMP1 (matrix metallopeptidase 1): chromatin immunoprecipitation assay, inferred by curator [KEGG_via_DoRothEA, ReMap, TRRUST]; PMID 11556732, 29126285, 17283078, 21244711, 16278291, 27899662 and 3 more
- MMP10: chromatin immunoprecipitation assay, inferred by curator [GTRD, TRRUST]; PMID 20432469, 29087512, 27924024
- MMP12: inferred by curator [TRED]; PMID 17202159
- MMP13: chromatin immunoprecipitation assay, inferred by curator [GTRD, ORegAnno, PAZAR, TRRUST]; PMID 26578589, 18971253, 27924024, 22270366, 29087512
- MMP2: chromatin immunoprecipitation assay, inferred by curator [GTRD, TRED]; PMID 27924024, 17202159
- MMP3: chromatin immunoprecipitation assay, electrophoretic mobility shift assay, inferred by curator, surface plasmon resonance array [GTRD, HTRI, TRED, TRRUST]; PMID 11556732, 10358095, 22900683, 27924024, 17202159, 29087512 and 2 more
- MMP7: chromatin immunoprecipitation assay, inferred by curator [GTRD, TRED]; PMID 27924024, 17202159
- MMP9: chromatin immunoprecipitation assay, inferred by curator [GTRD, HTRI, KEGG_via_DoRothEA, ORegAnno, PAZAR, TRED, TRRD_via_DoRothEA, TRRUST]; PMID 11556732, 22900683, 11752324, 27899662, 26578589, 20019798 and 6 more
- MNDA: inferred by curator [TRED]; PMID 17202159
- MPL: chromatin immunoprecipitation assay, inferred by curator [GTRD, TRED]; PMID 27924024, 17202159
- MSR1: chromatin immunoprecipitation assay, inferred by curator [GTRD, ReMap, TRED]; PMID 29126285, 27924024, 17202159
- MUC4: inferred by curator [TRRUST]; PMID 19757157, 29087512
- MYB: chromatin immunoprecipitation assay, electrophoretic mobility shift assay, inferred by curator [FANTOM4_via_DoRothEA, GTRD, HTRI, ORegAnno, PAZAR, ReMap, TRED, TRRUST]; PMID 29126285, 7848925, 26578589, 20211142, 8999884, 18971253 and 5 more
- MYC: chromatin immunoprecipitation assay, inferred by curator [GTRD, ReMap, TRED]; PMID 29126285, 27924024, 17202159
- NDRG1: chromatin immunoprecipitation assay, inferred by curator [GTRD, HTRI, ORegAnno, PAZAR, ReMap, TRRUST]; PMID 18381358, 29126285, 26578589, 20019798, 18971253, 27924024 and 2 more
- NELL1: inferred by curator [TRED]; PMID 17202159
- NFKB1: chromatin immunoprecipitation assay, inferred by curator [FANTOM4_via_DoRothEA, GTRD, HTRI, ORegAnno, PAZAR, ReMap]; PMID 29126285, 9190210, 26578589, 20211142, 20019798, 18971253 and 2 more
- NKX3-1: chromatin immunoprecipitation assay, inferred by curator [GTRD, ReMap, TRRUST]; PMID 27924024, 29087512, 29126285, 20842667
- NME1: chromatin immunoprecipitation assay, inferred by curator [GTRD, HTRI, ORegAnno, PAZAR, ReMap, TRED]; PMID 29126285, 26578589, 20019798, 18971253, 27924024, 17202159 and 1 more
- NNAT: chromatin immunoprecipitation assay, inferred by curator [ReMap, TRED]; PMID 29126285, 17202159
- NOL3: chromatin immunoprecipitation assay, inferred by curator [GTRD, ReMap, TRED]; PMID 29126285, 27924024, 17202159
- NOS1: chromatin immunoprecipitation assay, inferred by curator [GTRD, ReMap, TRED]; PMID 29126285, 27924024, 17202159
- NOS3: chromatin immunoprecipitation assay, inferred by curator [GTRD, HTRI, ORegAnno, PAZAR, ReMap, TRED]; PMID 29126285, 26578589, 20019798, 18971253, 27924024, 17202159 and 1 more
- NRP1: chromatin immunoprecipitation assay, inferred by curator [GTRD, HTRI, ORegAnno, PAZAR, ReMap, TRED]; PMID 29126285, 26578589, 20019798, 18971253, 27924024, 17202159 and 1 more
- NTHL1: chromatin immunoprecipitation assay, inferred by curator [GTRD, HTRI, ReMap, TRED]; PMID 29126285, 20019798, 27924024, 17202159, 22900683
- OAS2: chromatin immunoprecipitation assay, inferred by curator [GTRD, HTRI, ORegAnno, PAZAR, ReMap, TRED]; PMID 29126285, 26578589, 20019798, 18971253, 27924024, 17202159 and 1 more
- PARP1: chromatin immunoprecipitation assay, inferred by curator [GTRD, HTRI, ORegAnno, PAZAR, ReMap, TRED, TRRUST]; PMID 29126285, 10435618, 11973649, 26578589, 24448423, 18971253 and 5 more
- PBX1: chromatin immunoprecipitation assay, inferred by curator [GTRD, HTRI, ORegAnno, PAZAR, TRRUST]; PMID 12200232, 26578589, 20019798, 21401636, 18971253, 27924024 and 2 more
- PCSK6: chromatin immunoprecipitation assay, inferred by curator [GTRD, ORegAnno, PAZAR, TRED]; PMID 17202159, 18971253, 27924024, 26578589
- PDGFRB: chromatin immunoprecipitation assay, inferred by curator [GTRD, ReMap, TRED]; PMID 29126285, 27924024, 17202159
- PECAM1: chromatin immunoprecipitation assay, inferred by curator [GTRD, HTRI, TRED]; PMID 17202159, 27924024, 20019798, 22900683
- PF4: chromatin immunoprecipitation assay, inferred by curator [GTRD, ReMap, TRED, TRRUST]; PMID 29126285, 27924024, 17202159, 12609849, 29087512, 23848403
- PLAU: chromatin immunoprecipitation assay, inferred by curator [GTRD, ReMap, TRED, TRRUST]; PMID 11556732, 29126285, 27924024, 17202159, 29087512, 10211993
- POLD1: chromatin immunoprecipitation assay, inferred by curator [GTRD, HTRI, ORegAnno, PAZAR, ReMap, TRED]; PMID 29126285, 26578589, 20019798, 18971253, 27924024, 17202159 and 1 more
- POR: chromatin immunoprecipitation assay, inferred by curator [GTRD, HTRI, ORegAnno, PAZAR, TRED]; PMID 26578589, 20019798, 18971253, 27924024, 17202159, 22900683
- PRL: chromatin immunoprecipitation assay, inferred by curator [HTRI, TRED, TRRUST]; PMID 12200232, 21401636, 20019798, 17202159, 29087512, 22900683
- PSEN1: chromatin immunoprecipitation assay, inferred by curator [GTRD, HTRI, ORegAnno, PAZAR, ReMap, TRED]; PMID 29126285, 26578589, 20019798, 18971253, 27924024, 17202159 and 1 more
- PTGS2 (prostaglandin-endoperoxide synthase 2): chromatin immunoprecipitation assay, inferred by curator [GTRD, HTRI, ORegAnno, PAZAR, ReMap, TRED]; PMID 29126285, 26578589, 20019798, 18971253, 27924024, 17202159 and 1 more
- PTHLH: chromatin immunoprecipitation assay, inferred by curator [GTRD, TFactS_via_DoRothea, TRED, TRRUST]; PMID 12628005, 8063775, 15072578, 22761861, 27924024, 17202159 and 2 more
- PTPA: chromatin immunoprecipitation assay, inferred by curator [GTRD, HTRI, ORegAnno, PAZAR, ReMap, TRED]; PMID 29126285, 26578589, 20019798, 18971253, 27924024, 17202159 and 1 more
- RAD51: chromatin immunoprecipitation assay, inferred by curator [GTRD, HTRI, ORegAnno, PAZAR, ReMap, TFactS_via_DoRothea]; PMID 29126285, 26578589, 22761861, 20019798, 18971253, 27924024 and 2 more
- REN: chromatin immunoprecipitation assay, inferred by curator [GTRD, ReMap, TRED]; PMID 29126285, 27924024, 17202159
- RHOC: chromatin immunoprecipitation assay, inferred by curator [GTRD, HTRI, ReMap, TRRUST]; PMID 29126285, 21732343, 20019798, 27924024, 29087512, 22900683
- RNF31: chromatin immunoprecipitation assay, inferred by curator [GTRD, HTRI, ReMap, TRED]; PMID 29126285, 20019798, 27924024, 17202159, 22900683
- RNMT: chromatin immunoprecipitation assay, inferred by curator [GTRD, HTRI, ReMap, TRED]; PMID 29126285, 20019798, 27924024, 17202159, 22900683
- RUNX1: chromatin immunoprecipitation assay, inferred by curator [GTRD, HTRI, ORegAnno, PAZAR, TRED]; PMID 26578589, 20019798, 18971253, 27924024, 17202159, 22900683
- SERPINB5: inferred by curator [TFactS_via_DoRothea]; PMID 9040939, 22761861
- SERPINE1 (serpin family E member 1): chromatin immunoprecipitation assay, inferred by curator [GTRD, ReMap, TRED]; PMID 29126285, 27924024, 17202159
- SH2D1A: chromatin immunoprecipitation assay, inferred by curator [GTRD, HTRI, TRED]; PMID 17202159, 27924024, 20019798, 22900683
- SLC19A1: chromatin immunoprecipitation assay, inferred by curator [GTRD, HTRI, ORegAnno, PAZAR, TRED]; PMID 26578589, 20019798, 18971253, 27924024, 17202159, 22900683
- SLC26A3: chromatin immunoprecipitation assay, inferred by curator [GTRD, TRED, TRRUST]; PMID 7935445, 17202159, 29087512, 27924024
- SMAD4: chromatin immunoprecipitation assay, inferred by curator [GTRD, HTRI, ORegAnno, PAZAR, ReMap, TRED]; PMID 29126285, 26578589, 20019798, 18971253, 27924024, 17202159 and 1 more
- SOCS1: chromatin immunoprecipitation assay, inferred by curator [GTRD, HTRI, ORegAnno, PAZAR, ReMap, TRED]; PMID 29126285, 26578589, 20019798, 18971253, 27924024, 17202159 and 1 more
- SPP1: chromatin immunoprecipitation assay, inferred by curator [ReMap, TRED]; PMID 29126285, 17202159
- SPRY2: chromatin immunoprecipitation assay, inferred by curator [GTRD, HTRI, ORegAnno, PAZAR, ReMap, TRED, TRRUST]; PMID 14644509, 29126285, 26578589, 20019798, 18971253, 27924024 and 3 more
- SQSTM1: chromatin immunoprecipitation assay, inferred by curator [GTRD, ReMap, TRRUST]; PMID 29087512, 29126285, 27924024, 9762895
- SURF1: chromatin immunoprecipitation assay, inferred by curator [GTRD, ORegAnno, PAZAR, ReMap, TRED]; PMID 29126285, 26578589, 18971253, 27924024, 17202159
- TAF12: chromatin immunoprecipitation assay, inferred by curator [GTRD, HTRI, ORegAnno, PAZAR, ReMap, TRRUST]; PMID 18567809, 29126285, 26578589, 20019798, 18971253, 27924024 and 2 more
- TBXA2R: chromatin immunoprecipitation assay, electrophoretic mobility shift assay, inferred by curator [GTRD, HTRI, ReMap, TRRUST]; PMID 29126285, 18698092, 27924024, 29087512, 22900683
- TBXAS1: chromatin immunoprecipitation assay, inferred by curator [GTRD, ReMap, TRED, TRRUST]; PMID 29126285, 14586398, 27924024, 17202159, 29087512
- TCEAL1: chromatin immunoprecipitation assay, inferred by curator [FANTOM4_via_DoRothEA, GTRD, HTRI, ORegAnno, PAZAR]; PMID 10918595, 26578589, 20211142, 20019798, 18971253, 27924024 and 1 more
- TCN2: chromatin immunoprecipitation assay, inferred by curator [GTRD, ReMap, TRED]; PMID 29126285, 27924024, 17202159
- TERT: chromatin immunoprecipitation assay, inferred by curator [HTRI, ORegAnno, PAZAR, ReMap, TRRUST]; PMID 29126285, 26578589, 20019798, 18971253, 20842112, 29087512 and 1 more
- TFAP2A: chromatin immunoprecipitation assay, inferred by curator [FANTOM4_via_DoRothEA, GTRD, ReMap, TRED, TRRUST]; PMID 29126285, 12843180, 20211142, 27924024, 1945412, 17202159 and 1 more
- TFRC: chromatin immunoprecipitation assay, inferred by curator [GTRD, HTRI, ORegAnno, PAZAR, ReMap, TRED]; PMID 29126285, 26578589, 20019798, 18971253, 27924024, 17202159 and 1 more
- TGFBR2 (transforming growth factor beta receptor 2): chromatin immunoprecipitation assay, inferred by curator [GTRD, HTRI, ORegAnno, PAZAR, ReMap, TRED, TRRUST]; PMID 29126285, 10508522, 26578589, 14976186, 18971253, 20019798 and 4 more
- THBD: chromatin immunoprecipitation assay, inferred by curator [GTRD, ReMap, TRED]; PMID 29126285, 27924024, 17202159
- TIMP1: chromatin immunoprecipitation assay, inferred by curator [GTRD, ReMap, TRED]; PMID 29126285, 27924024, 17202159
- TLR4: chromatin immunoprecipitation assay, inferred by curator [GTRD, HTRI, ReMap, TRED]; PMID 29126285, 20019798, 27924024, 17202159, 22900683
- TMEM158: chromatin immunoprecipitation assay, inferred by curator [ReMap, TRRUST]; PMID 29087512, 11822868, 29126285
- TNC: inferred by curator [TRED, TRRUST]; PMID 10618716, 17202159, 29087512, 15001984
- TNF: chromatin immunoprecipitation assay, electrophoretic mobility shift assay, inferred by curator, surface plasmon resonance array [GTRD, HTRI, ORegAnno, PAZAR, ReMap, TRED]; PMID 29126285, 16199883, 26578589, 20019798, 18971253, 27924024 and 2 more
- TNFRSF10A: chromatin immunoprecipitation assay, inferred by curator [GTRD, HTRI, ORegAnno, PAZAR, ReMap, TRED]; PMID 29126285, 26578589, 20019798, 18971253, 27924024, 17202159 and 1 more
- TNFRSF10B: chromatin immunoprecipitation assay, inferred by curator [GTRD, HTRI, ORegAnno, PAZAR, ReMap, TRED]; PMID 29126285, 26578589, 20019798, 18971253, 27924024, 17202159 and 1 more
- TNFRSF8: chromatin immunoprecipitation assay, inferred by curator [GTRD, HTRI, ORegAnno, PAZAR, ReMap, TRED]; PMID 29126285, 26578589, 20019798, 18971253, 27924024, 17202159 and 1 more
- TNFSF14: chromatin immunoprecipitation assay, inferred by curator [GTRD, HTRI, ORegAnno, PAZAR, TRED, TRRUST]; PMID 26578589, 20019798, 18971253, 27924024, 12215452, 17202159 and 2 more
- TNNC1: chromatin immunoprecipitation assay, inferred by curator [ReMap, TRED]; PMID 29126285, 17202159
- TOM1: chromatin immunoprecipitation assay, inferred by curator [GTRD, HTRI, ORegAnno, PAZAR, TRED]; PMID 26578589, 20019798, 18971253, 27924024, 17202159, 22900683
- TP53: chromatin immunoprecipitation assay, inferred by curator [FANTOM4_via_DoRothEA, GTRD, ReMap, TRED, TRRUST]; PMID 8649821, 29126285, 10510472, 20211142, 27924024, 17202159 and 1 more
- TRA: inferred by curator [TRRUST]; PMID 2237431, 1535773, 29087512
- TRB: inferred by curator [TRRUST]; PMID 1409722, 29087512
- UGT8: chromatin immunoprecipitation assay, inferred by curator [GTRD, ReMap, TRED]; PMID 29126285, 27924024, 17202159
- VCAM1: chromatin immunoprecipitation assay, inferred by curator [GTRD, TRED]; PMID 27924024, 17202159
- VEGFA: chromatin immunoprecipitation assay, inferred by curator [GTRD, HTRI, ORegAnno, PAZAR, ReMap, TRED]; PMID 29126285, 26578589, 20019798, 18971253, 27924024, 17202159 and 1 more
- VWF (von Willebrand factor): chromatin immunoprecipitation assay, electrophoretic mobility shift assay, inferred by curator [GTRD, HTRI, ORegAnno, PAZAR, ReMap, TRED, TRRD_via_DoRothEA, TRRUST]; PMID 29126285, 11752324, 26578589, 20019798, 18971253, 9444957 and 4 more
- WAS: chromatin immunoprecipitation assay, inferred by curator [GTRD, HTRI, ORegAnno, PAZAR, ReMap, TRED, TRRUST]; PMID 29126285, 26578589, 10066431, 20019798, 18971253, 27924024 and 3 more
- WT1: chromatin immunoprecipitation assay, inferred by curator [GTRD, HTRI, ORegAnno, PAZAR, ReMap, TRRUST]; PMID 18064385, 29126285, 18212735, 26578589, 18971253, 20019798 and 4 more
- ZNF175 (zinc finger protein 175): chromatin immunoprecipitation assay, inferred by curator [GTRD, HTRI, ORegAnno, PAZAR, ReMap, TFactS_via_DoRothea]; PMID 29126285, 19034670, 26578589, 22761861, 20019798, 18971253 and 2 more

Transcription factor: ETS1 (ETS proto-oncogene 1, transcription factor)
